NEM1 (Saccharomyces cerevisiae): relations recorded in curated interaction databases

NEM1 interacts with CCR4 (BioGRID) [PMID 29158339]; MSI1 (IntAct) [PMID 11283351].